# decreased protein import into nucleus

Organism: Schizosaccharomyces pombe
Source: PomBase single-locus phenotype annotations

A cellular process phenotype observed in the vegetative growth phase of the life cycle in which the occurrence of protein import into the nucleus is decreased. Import of all proteins or a specific protein may be affected.

Genes whose perturbation gives this phenotype (2):
- imp1 (importin alpha family nuclear import signal receptor adaptor Imp1): imp1delta (deletion, microscopy) PMID:30853434
- klp6 (kinesin-8 family plus-end directed microtubule motor Klp6): klp6delta (deletion, microscopy) PMID:18799626

Identifier: FYPO:0003189
Synonyms: decreased protein import into nucleus during vegetative growth; reduced protein import into nucleus
Parent terms: is a abnormal protein import into nucleus during vegetative growth
